Organism: Homo sapiens
Source: miEAA, GO Annotations indirect mature

microRNAs (76):
hsa-miR-106a-5p, hsa-miR-106b-5p, hsa-miR-10a-5p, hsa-miR-1183, hsa-miR-1245b-3p, hsa-miR-125a-5p, hsa-miR-128-3p, hsa-miR-129-5p, hsa-miR-148a-5p, hsa-miR-17-5p, hsa-miR-185-5p, hsa-miR-200b-3p, hsa-miR-200c-3p, hsa-miR-20a-5p, hsa-miR-20b-5p, hsa-miR-2117, hsa-miR-24-3p, hsa-miR-302a-3p, hsa-miR-302b-3p, hsa-miR-302c-3p, hsa-miR-302d-3p, hsa-miR-302e, hsa-miR-3121-5p, hsa-miR-3140-5p, hsa-miR-3191-5p,
hsa-miR-329-5p, hsa-miR-331-3p, hsa-miR-345-3p, hsa-miR-346, hsa-miR-372-3p, hsa-miR-373-3p, hsa-miR-376c-3p, hsa-miR-383-3p, hsa-miR-3919, hsa-miR-3942-3p, hsa-miR-3978, hsa-miR-421, hsa-miR-423-5p, hsa-miR-4261, hsa-miR-4284, hsa-miR-4288, hsa-miR-429, hsa-miR-4422, hsa-miR-4452, hsa-miR-4477a, hsa-miR-4527, hsa-miR-4639-5p, hsa-miR-4668-5p, hsa-miR-4670-5p, hsa-miR-4680-3p,
hsa-miR-4680-5p, hsa-miR-4709-5p, hsa-miR-4725-5p, hsa-miR-4756-3p, hsa-miR-493-5p, hsa-miR-5010-3p, hsa-miR-519d-3p, hsa-miR-520a-3p, hsa-miR-520b-3p, hsa-miR-520c-3p, hsa-miR-520d-3p, hsa-miR-520e-3p, hsa-miR-526b-3p, hsa-miR-5683, hsa-miR-618, hsa-miR-632, hsa-miR-6503-5p, hsa-miR-651-3p, hsa-miR-654-3p, hsa-miR-656-3p, hsa-miR-6835-3p, hsa-miR-6844, hsa-miR-6871-3p, hsa-miR-744-5p, hsa-miR-8068,
hsa-miR-93-5p

microRNA set: 3-phosphoinositide-dependent protein kinase activity (GO:0004676)
